# Abnormality of the thyroid gland

Organism: Homo sapiens
Source: Human Phenotype Ontology gene annotations
Further genes annotated only to more specific terms: 540

An abnormality of the thyroid gland.

Genes with this phenotype in their diseases (25):
- APC (APC regulator of Wnt signaling pathway): Familial adenomatous polyposis (ORPHA:733, occasional)
- BCL10 (BCL10 immune signaling adaptor): MALT lymphoma (ORPHA:52417, occasional)
- BIRC3 (baculoviral IAP repeat containing 3): MALT lymphoma (ORPHA:52417, occasional)
- CASR (calcium sensing receptor): Neonatal severe primary hyperparathyroidism (ORPHA:417, very frequent)
- FOXP1 (forkhead box P1): MALT lymphoma (ORPHA:52417, occasional)
- GNAS (GNAS complex locus): McCune-Albright syndrome (ORPHA:562, frequent)
- HR (HR lysine demethylase and nuclear receptor corepressor): Alopecia universalis (ORPHA:701, occasional)
- IGH (immunoglobulin heavy locus): MALT lymphoma (ORPHA:52417, occasional)
- IL12A (interleukin 12A): Primary biliary cholangitis (ORPHA:186, frequent)
- IL12RB1 (interleukin 12 receptor subunit beta 1): Primary biliary cholangitis (ORPHA:186, frequent)
- IRF5 (interferon regulatory factor 5): Primary biliary cholangitis (ORPHA:186, frequent)
- MALT1 (MALT1 paracaspase): MALT lymphoma (ORPHA:52417, occasional)
- MMEL1 (membrane metalloendopeptidase like 1): Primary biliary cholangitis (ORPHA:186, frequent)
- NKX2-1 (NK2 homeobox 1): Brain-lung-thyroid syndrome (ORPHA:209905, very frequent)
- NKX2-5 (NK2 homeobox 5): Thyroid ectopia (ORPHA:95712, very frequent)
- PAX8 (paired box 8): Thyroid ectopia (ORPHA:95712, very frequent)
- POU2AF1 (POU class 2 homeobox associating factor 1): Primary biliary cholangitis (ORPHA:186, frequent)
- PTEN (phosphatase and tensin homolog): Cowden syndrome (ORPHA:201, frequent)
- RAI1 (retinoic acid induced 1): Smith-Magenis syndrome (OMIM:182290, frequent)
- SIX2 (SIX homeobox 2): SIX2-related frontonasal dysplasia (ORPHA:488437)
- SPIB (Spi-B transcription factor): Primary biliary cholangitis (ORPHA:186, frequent)
- TNFSF15 (TNF superfamily member 15): Primary biliary cholangitis (ORPHA:186, frequent)
- TNPO3 (transportin 3): Primary biliary cholangitis (ORPHA:186, frequent)
- TRPV6 (transient receptor potential cation channel subfamily V member 6): Neonatal severe primary hyperparathyroidism (ORPHA:417, very frequent)
- TWNK (twinkle mtDNA helicase): progressive external ophthalmoplegia with mitochondrial DNA deletions, autosomal dominant 3 (OMIM:609286, occasional)

Identifier: HP:0000820
Synonyms: Thyroid abnormality
Parent terms: is a Abnormality of the endocrine system
Child terms with annotated genes: Abnormality of thyroid physiology (455); Abnormal thyroid morphology (172)
